ionic stress resistance: increased (sodium chloride)
Candida albicans SC5314, Candida Genome Database phenotype annotations

Parent terms: is a ionic stress resistance: increased

Genes whose perturbation gives this phenotype (1):
- ATC1 (alpha,alpha-trehalase): null, homozygous diploid, classical genetics PMID:17464051
